# ZNF324 (zinc finger protein 324)

Organism: Homo sapiens
Source: ChEA3 tissue library, upper GI
Content: genes co-expressed with the factor in samples of this tissue

Co-expressed genes (300):
CCDC85A, RP4-612B15.2, RPS23P7, PPP1R17, C19orf12, CEND1, USP9YP13, HCRT, RP11-451M19.2, NEFL, NPY, ATP5F1BP1, ENHO, RP11-578O24.2, PRRT4, AMER2, HTR1F, CRIP3, LAG3, TMCO6, SLC6A15, RPL10AP1, PCBP3, XXBAC-B476C20.10, RIMBP2,
RP11-680H20.1, TMEM52, TMEM121B, ANAPC10P1, ERICH6B, RP11-1109M24.14, GPX6, AC092798.2, RP11-386M24.1, SYNGR3, VIP, PAICSP1, RET, RBM24, TAFA5, CNGA1, RP11-576C12.1, CDC20P1, HSPD1P1, LANCL3, RPS18P6, GPR88, RP11-259P15.1, TUBB2A, GLRA2,
KATNAL1, AC098614.1, RP11-123M21.2, AC073109.2, MATCAP2, S100A1, ANKZF1, DNER, OLFM2, TRIM60, MEP1B, CELA2B, CTB-159G17.3, TRBV7-1, IKZF5, RP11-640N20.8, RP11-372E1.1, RP11-690D19.1, CPA6, PMS2P1, ACSS3, ASB12, SHBG, NFKBIB, L1CAM,
GSTA9P, MAPT, CHODL, ARPP21, ETHE1, NCAM1, AC245100.1, C22orf42, RNF126, YWHAH, RPL11P5, RP11-417J1.3, OGDHL, NTAQ1, CLSTN3, CTDP1, NSMCE1, CARMIL3, SNRPCP9, CRABP1, ATP6V1H, SLC34A2, RP1-274L7.4, CDK5R1, ZNF90P3,
NACAP7, ABCA3, SLC22A17, PRSS37, ZNF534, HMGN2P15, RP11-299J3.6, GNG8, ACTR8, ELOBP2, CPLX2, ATP2C1, NRG3, PALM2AKAP2, ZNF416, ZFP62, CAP2, H2BC15, NAPSA, ATP1A3, PCSK1N, DDX53, TBX18, RP3-417G15.1, OR8S1,
RPL35A, RP11-529K1.3, LKAAEAR1, RPS24P8, GAP43, SERBP1P1, ZNF212, KHDRBS3, RPL7AP71, GPRIN1, ACOT7, ZDHHC8BP, CLEC4M, BSCL2, POLR2K, SVOPL, MAGED4B, UBE2I, KRTAP4-1, ZNF764, MARCHF1, TOM1L2, RTBDN, EDN2, MAPK8IP1,
UNC5D, CCDC28A-AS1, NDRG4, ERVFRD-1, RP11-796G6.1, RP11-486G15.1, CTD-2574D22.6, IFRD2, GRK7, SMKR1, SMIM18, CTD-2349B8.1, C4orf46, APOO, AAR2, SEZ6L, STRN4, CBLB, SORCS3, S100A6, MYL12AP1, CITED1, CAPN9, NRCAM, DOK5,
NUAK2, KATNB1, FREM3, SPX, LIAT1, TMEM42, RCL1, OVOS2P, KIF26A, FCHO1, EEF1A1P9, KLHL17, CLCN4, AC110615.1, RP11-169K16.8, NKRF, COX6A1, SIX1, C8orf76, PPP1R14BP3, RAD17, SULT1A2, TTLL9, MKX, CRMP1,
RABIF, POLR1F, PPP4R1L, IRF2, RP11-163G10.2, FTH1P20, NDUFB4, RP3-418A9.3, ZNF468, RP11-360D2.2, AMPD2, AC006026.1, TRAM1L1, ARHGAP32, RP4-641G12.3, CBLN2, TMSB10P2, ATP6AP1, MIF, ENOPH1, FAM174A, ETV6, RP1-89D4.1, NCSTN, ASPHD2,
PPP1R7, FRAT1, ALK, GDAP1, C8orf58, FABP3, TMSB4XP2, PACS2, STMN2, TWNK, SYN1, INA, RPL23AP43, MTAP, STMN3, NT5M, FLYWCH1, CCNJ, TOP6BL, PLEKHG7, FAM131C, AC007347.1, DDT, CD8A, ZNF485,
MTMR9, RP11-82O19.2, RP11-152F13.10, NGB, GS1-393G12.13, GNAO1, FAM86DP, TBX3, CCL27, RTN1, SYT4, MPC1, PTPMT1, DUSP26, TUBB4A, ZMAT2, CD9, RPS7P4, SCG2, RUFY3, RP11-544A12.5, UNC13A, PCDHB2, RP11-597D13.7, CASQ2,
ETV1, MAP1LC3A, PRPH, ZSWIM4, SC5D, RP11-54D18.2, GLRA1, MRPL35, FAM162B, TYSND1, SLC28A2, EPS15, CD2BP2, ADA, CD200, GPR162, UCHL1, BRINP1, SLC10A3, REEP2, SV2C, RP11-851M3.1, RETREG1, NDUFA10, VAT1L
